Fusion of the caudate and putamen
Homo sapiens, Human Phenotype Ontology gene annotations

Abnormal joined appearance of the caudate and putamen with an absence of the anterior limb of the internal capsule.

Identifier: HP:0034180
Parent terms: is a Abnormal caudate nucleus morphology; is a Abnormal putamen morphology

Genes with this phenotype in their diseases (1):
- TUBB3 (tubulin beta 3 class III): complex cortical dysplasia with other brain malformations 1 (OMIM:614039, 8/9)
